Structure: anepisternum
Species: Drosophila melanogaster
Database: Alliance of Genome Resources curated wild-type expression
Description: The dorsal part of the mesothoracic episternum. It is derived from the dorsal mesothoracic disc. Its posterior boundary is the pleural suture and its posterior/lateral regions is adjacent to the anterior of the wing hinge. It is separated from the ventral mesothoracic episternum (katepisternum or sternopleurite) by the anapleural suture.
Identifier: FBbt:00004597
Synonyms: mesopleura; mesopleurite; mesopleuron
Parent terms: is a sclerite; part of mesothoracic episternum
Child terms with annotated genes: prealar apophysis (1)

Genes expressed here (1):
- sd (scalloped): (larval stage, RNA in situ) PMID:1547938; (larval stage, in situ reporter) PMID:1547938

Further genes annotated to more specific terms (1):
- Ten-m (Tenascin major)
